Organism: Homo sapiens
Source: Harmonizome dataset DGIdb Drug Targets 2026
Set type: drug
Association: protein-drug associations by data aggregation and curation
Measurement: association by data aggregation

Genes (13):
- SRD5A2 (steroid 5 alpha-reductase 2)
- AKR1D1 (aldo-keto reductase family 1 member D1)
- SRD5A1 (steroid 5 alpha-reductase 1)
- CFLAR (CASP8 and FADD like apoptosis regulator)
- TGM2 (transglutaminase 2)
- FGFR1 (fibroblast growth factor receptor 1)
- CYP2C9 (cytochrome P450 family 2 subfamily C member 9)
- CYP2C19 (cytochrome P450 family 2 subfamily C member 19)
- CYP1A2 (cytochrome P450 family 1 subfamily A member 2)
- CYP2D6 (cytochrome P450 family 2 subfamily D member 6 (gene/pseudogene))
- CYP3A4 (cytochrome P450 family 3 subfamily A member 4)
- NFE2L2 (NFE2 like bZIP transcription factor 2)
- AR (androgen receptor)

Gene set: FINASTERIDE
An aza-steroid that is a synthetic drug for the treatment of benign prostatic hyperplasia. (Chemical Entities of Biological Interest Ontology, CHEBI_5062)
Link: https://dgidb.org/results?searchType=drug&searchTerms=FINASTERIDE
